CEP(WBbt:0005244)
Caenorhabditis elegans, WormEnrichr library Anatomic Associations WormBase 2018

Set type: genes associated with an anatomical structure

Genes (37):
ace-1, arrd-17, asic-1, atat-2, bas-1, cat-1, cat-2, cat-4, ceh-10, ceh-40, che-2, cle-1, dat-1, dop-2, efhc-1, egl-43, fax-1, flp-22, hlh-13, mapk-15, nhr-67, nid-1, octr-1, pnc-1, ptc-3,
qdpr-1, sin-3, sng-1, srab-12, sulp-2, tba-9, tbb-4, tsp-17, tyra-3, unc-47, unc-9, vem-1
